Organism: Homo sapiens
Source: Harmonizome dataset HMDB Metabolites of Enzymes
Set type: metabolite
Association: protein-metabolite associations by manual literature curation
Measurement: association by literature curation

Genes (77):
ABCB4, APOA5, ARFGAP1, ATP10A, ATP10B, ATP10D, ATP11A, ATP11B, ATP11C, ATP8A1, ATP8A2, ATP8B1, ATP8B2, ATP8B3, ATP8B4, ATP9A, BDH1, CEPT1, CHKA, CHPT1, CLC, LCAT, LPCAT1, LPCAT2, LPCAT3,
LRAT, LYPLA1, LYPLA2, MOGAT2, PCTP, PCYT1A, PCYT1B, PEBP1, PEBP4, PEMT, PITPNA, PITPNB, PITPNM1, PITPNM2, PITPNM3, PLA2G10, PLA2G12A, PLA2G12B, PLA2G15, PLA2G1B, PLA2G2A, PLA2G2C, PLA2G2D, PLA2G2E, PLA2G2F,
PLA2G3, PLA2G4A, PLA2G4B, PLA2G4C, PLA2G4D, PLA2G4E, PLA2G4F, PLA2G5, PLA2G6, PLB1, PLCD3, PLD1, PLD2, PLD3, PLD4, PLD6, PLSCR1, PLSCR2, PLSCR3, PLSCR4, PLSCR5, PLTP, PNPLA6, PTDSS1, SCGB1A1,
SGMS1, SGMS2

Gene list: PC(18:3(9Z,12Z,15Z)/20:1(11Z))
Link: http://www.hmdb.ca/metabolites/HMDB08209
